Kaposiform Hemangioendothelioma
Homo sapiens, Enrichr library Rare Diseases AutoRIF Gene Lists

Set type: genes associated with a disease
Resource: https://amp.pharm.mssm.edu/geneshot/

Genes (47):
- ACTA2 (actin alpha 2, smooth muscle)
- ANG (angiogenin)
- APC (APC regulator of Wnt signaling pathway)
- BAD (BCL2 associated agonist of cell death)
- CCK (cholecystokinin)
- CD1A (CD1a molecule)
- CD34 (CD34 molecule)
- CD68 (CD68 molecule)
- CD99 (CD99 molecule (Xg blood group))
- CXCL12 (C-X-C motif chemokine ligand 12)
- DIDO1 (death inducer-obliterator 1)
- EPCAM (epithelial cell adhesion molecule)
- ERG (ETS transcription factor ERG)
- ETV6 (ETS variant transcription factor 6)
- FLI1 (Fli-1 proto-oncogene, ETS transcription factor)
- FLT4 (fms related receptor tyrosine kinase 4)
- GFAP (glial fibrillary acidic protein)
- GLA (galactosidase alpha)
- GNA11 (G protein subunit alpha 11)
- GNA14 (G protein subunit alpha 14)
- GNAQ (G protein subunit alpha q)
- HNF1A (HNF1 homeobox A)
- ITGB2 (integrin subunit beta 2)
- KIT (KIT proto-oncogene, receptor tyrosine kinase)
- LYVE1 (lymphatic vessel endothelial hyaluronan receptor 1)
- MKI67 (marker of proliferation Ki-67)
- MSC (musculin)
- MTOR (mechanistic target of rapamycin kinase)
- NTRK3 (neurotrophic receptor tyrosine kinase 3)
- OSCAR (osteoclast associated Ig-like receptor)
- PCNA (proliferating cell nuclear antigen)
- PDGFRB (platelet derived growth factor receptor beta)
- PDPN (podoplanin)
- PIK3CA (phosphatidylinositol-4,5-bisphosphate 3-kinase catalytic subunit alpha)
- PLAT (plasminogen activator, tissue type)
- POR (cytochrome p450 oxidoreductase)
- PROX1 (prospero homeobox 1)
- PTEN (phosphatase and tensin homolog)
- SLC2A1 (solute carrier family 2 member 1)
- SMARCB1 (SWI/SNF related BAF chromatin remodeling complex subunit B1)
- STS (steroid sulfatase)
- TNF (tumor necrosis factor)
- TP53 (tumor protein p53)
- TSC1 (TSC complex subunit 1)
- VEGFC (vascular endothelial growth factor C)
- VEGFD (vascular endothelial growth factor D)
- VWF (von Willebrand factor)
